# Signaling: phosphatase: dual specificity

Organism: Caenorhabditis elegans
Source: WormCat

Genes (7):
- cdc-25.4 (M-phase inducer phosphatase)
- F13D11.3 (Protein-tyrosine-phosphatase)
- F26A3.4 (Protein-tyrosine-phosphatase)
- pir-1 (RNA/RNP complex-1-interacting phosphatase homolog)
- pir-2 (TYR_PHOSPHATASE_2 domain-containing protein;putative tyrosine-protein phosphatase pir-2)
- Y54F10BM.13 (Dual specificity protein phosphatase 19)
- ZK757.2 (uncharacterized protein)
